Gene list: NAD
Organism: Homo sapiens
Source: Harmonizome dataset CTD Gene-Chemical Interactions
Set type: chemical
Association: gene-chemical associations by manual literature curation
Measurement: association by literature curation
Link: http://ctdbase.org/detail.go?type=chem&acc=D009243

Genes (65):
- ACMSD (aminocarboxymuconate semialdehyde decarboxylase)
- AKR1A1 (aldo-keto reductase family 1 member A1)
- AKR1C1 (aldo-keto reductase family 1 member C1)
- AKR1C2 (aldo-keto reductase family 1 member C2)
- AKR1C3 (aldo-keto reductase family 1 member C3)
- ALDH1A1 (aldehyde dehydrogenase 1 family member A1)
- ALDH1B1 (aldehyde dehydrogenase 1 family member B1)
- ALDH2 (aldehyde dehydrogenase 2 family member)
- ALDH3A1 (aldehyde dehydrogenase 3 family member A1)
- ALDH5A1 (aldehyde dehydrogenase 5 family member A1)
- BAX (BCL2 associated X, apoptosis regulator)
- BCL2 (BCL2 apoptosis regulator)
- BCL2L1 (BCL2 like 1)
- BDH1 (3-hydroxybutyrate dehydrogenase 1)
- BDH2 (3-hydroxybutyrate dehydrogenase 2)
- CASP3 (caspase 3)
- CAT (catalase)
- CBR4 (carbonyl reductase 4)
- CEBPA (CCAAT enhancer binding protein alpha)
- CSF2 (colony stimulating factor 2)
- CYB5B (cytochrome b5 type B)
- CYB5R3 (cytochrome b5 reductase 3)
- DHRS9 (dehydrogenase/reductase 9)
- ENOX2 (ecto-NOX disulfide-thiol exchanger 2)
- GALE (UDP-galactose-4-epimerase)
- GAPDH (glyceraldehyde-3-phosphate dehydrogenase)
- GSR (glutathione-disulfide reductase)
- HADH (hydroxyacyl-CoA dehydrogenase)
- HPGD (15-hydroxyprostaglandin dehydrogenase)
- HPSE (heparanase)
- HRAS (HRas proto-oncogene, GTPase)
- HSD11B1 (hydroxysteroid 11-beta dehydrogenase 1)
- HSD17B10 (hydroxysteroid 17-beta dehydrogenase 10)
- HSD17B11 (hydroxysteroid 17-beta dehydrogenase 11)
- HSD17B13 (hydroxysteroid 17-beta dehydrogenase 13)
- HSD17B14 (hydroxysteroid 17-beta dehydrogenase 14)
- HSD17B2 (hydroxysteroid 17-beta dehydrogenase 2)
- HSD17B4 (hydroxysteroid 17-beta dehydrogenase 4)
- HSD17B6 (hydroxysteroid 17-beta dehydrogenase 6)
- HSD17B8 (hydroxysteroid 17-beta dehydrogenase 8)
- HSD3B1 (hydroxy-delta-5-steroid dehydrogenase, 3 beta- and steroid delta-isomerase 1)
- HSD3B2 (hydroxy-delta-5-steroid dehydrogenase, 3 beta- and steroid delta-isomerase 2)
- HSD3B7 (hydroxy-delta-5-steroid dehydrogenase, 3 beta- and steroid delta-isomerase 7)
- LDHA (lactate dehydrogenase A)
- MTARC1 (mitochondrial amidoxime reducing component 1)
- MTARC2 (mitochondrial amidoxime reducing component 2)
- NADSYN1 (NAD synthetase 1)
- NAMPT (nicotinamide phosphoribosyltransferase)
- NDUFS4 (NADH:ubiquinone oxidoreductase subunit S4)
- NQO1 (NAD(P)H quinone dehydrogenase 1)
- PARP1 (poly(ADP-ribose) polymerase 1)
- PPT1 (palmitoyl-protein thioesterase 1)
- RDH10 (retinol dehydrogenase 10)
- RDH16 (retinol dehydrogenase 16)
- RDH5 (retinol dehydrogenase 5)
- SDR16C5 (short chain dehydrogenase/reductase family 16C member 5)
- SDR9C7 (short chain dehydrogenase/reductase family 9C member 7)
- SIRT1 (sirtuin 1)
- SMPD2 (sphingomyelin phosphodiesterase 2)
- SPHK1 (sphingosine kinase 1)
- TALDO1 (transaldolase 1)
- TGDS (TDP-glucose 4,6-dehydratase)
- TP53 (tumor protein p53)
- TYR (tyrosinase)
- UXS1 (UDP-glucuronate decarboxylase 1)
